# ULIT_129, allen brain

Organism: Homo sapiens
Source: Human Reference Atlas ASCT+B tables
Organ: allen brain
References: Siletti, Kimberly et al. 2022. "Transcriptomic diversity of cell types across the adult human brain." bioRxiv. https://doi.org/10.1101/2022.10.12.511898; https://doi.org/10.1101/2022.10.12.511898

Gene markers (3):
CTD-2050E21.1, LINC00326, LINC02296

Located in: cerebral cortex
